PPP3CB
Homo sapiens, Harmonizome dataset DEPOD Substrates of Phosphatases

protein phosphatase 3, catalytic subunit, beta isozyme.  (NCBI Entrez Gene Database, 5532)

Link: http://www.koehn.embl.de/depod/showp.php?gene=PPP3CB
Set type: phosphatase
Association: substrate-phosphatase associations from curation of literature and protein informatics databases
Measurement: association by data aggregation

Genes (24):
PRKAR2A GAD1 DNM1 NEFH SLC10A1 FLNA HSPB1 PPP1R1B DNM2 NFATC2 KSR2 SSH1 GSK3B MAPT GAD2 BAD DNM1L VASP ELK1 LOC102724652 JUN RCAN1 CANX PPP1R1A
